Organism: Mus musculus
Source: miEAA, miRBase Cluster precursor

microRNAs (2):
mmu-mir-145a mmu-mir-143

microRNA set: chr18 61647825 61649258
